negative regulation of canonical NF-kappaB signal transduction
Mus musculus, Gene Ontology annotations

Any process that stops, prevents, or reduces the frequency, rate or extent of a canonical NF-kappaB signaling cascade.

Identifier: GO:0043124
Synonyms: down regulation of I-kappaB kinase/NF-kappaB cascade; down-regulation of I-kappaB kinase/NF-kappaB cascade; downregulation of I-kappaB kinase/NF-kappaB cascade; inhibition of I-kappaB kinase/NF-kappaB cascade; negative regulation of I-kappaB kinase/NF-kappaB cascade; negative regulation of I-kappaB kinase/NF-kappaB signaling
Parent terms: is a regulation of canonical NF-kappaB signal transduction; is a negative regulation of intracellular signal transduction
Regulates: negatively regulates canonical NF-kappaB signal transduction
Aspect: biological process
Evidence codes: IBA biological aspect of ancestor; IDA direct assay; IEA electronic annotation; IGI genetic interaction; IMP mutant phenotype; ISO sequence orthology; ISS sequence or structural similarity

Genes annotated directly (53):
- Arrb2 (arrestin, beta 2): acts upstream of or within, ISO | involved in, IEA; ISO
- Azi2 (5-azacytidine induced gene 2): involved in, IDA PMID:10580148
- Cat (catalase): acts upstream of or within, IDA PMID:9600348
- Chrna7 (cholinergic receptor, nicotinic, alpha polypeptide 7): involved in, IDA (occurs in macrophage) PMID:20706987; IEA
- Cyld (CYLD lysine 63 deubiquitinase): acts upstream of or within, ISO | involved in, ISS; ISO
- Gstp1 (glutathione S-transferase, pi 1): involved in, IDA PMID:16023107
- Hdac1 (histone deacetylase 1): acts upstream of or within, IGI with Abl1 PMID:19805123
- Ikbip (IKBKB interacting protein): acts upstream of or within, IMP PMID:31826938 | involved in, ISS (part of negative regulation of toll-like receptor signaling pathway)
- Il1rl1 (interleukin 1 receptor-like 1): acts upstream of or within, IDA PMID:17623648
- Irak2 (interleukin-1 receptor-associated kinase 2): involved in, IDA PMID:15082713; IEA; ISO | acts upstream of or within, IDA PMID:15082713
- Itch (itchy, E3 ubiquitin protein ligase): involved in, IMP PMID:18246070
- Map2k5 (mitogen-activated protein kinase kinase 5): involved in, ISO; IEA
- Mapkbp1 (mitogen-activated protein kinase binding protein 1): involved in, ISS; IBA; ISO
- Nfkbia (nuclear factor of kappa light polypeptide gene enhancer in B cells inhibitor, alpha): involved in, IDA PMID:7963540; IBA; IEA; ISO
- Nfkbid (nuclear factor of kappa light polypeptide gene enhancer in B cells inhibitor, delta): acts upstream of or within, IDA PMID:11931770
- Nfkbie (nuclear factor of kappa light polypeptide gene enhancer in B cells inhibitor, epsilon): involved in, IMP PMID:32170099; ISO
- Nfkbil1 (nuclear factor of kappa light polypeptide gene enhancer in B cells inhibitor like 1): involved in, IDA (negatively regulates canonical NF-kappaB signal transduction) PMID:22024480; IEA; IBA
- Nkiras1 (NFKB inhibitor interacting Ras-like protein 1): involved in, IEA
- Nkiras2 (NFKB inhibitor interacting Ras-like protein 2): involved in, IEA
- Nlrc3 (NLR family, CARD domain containing 3): acts upstream of or within, IMP (negatively regulates canonical NF-kappaB signal transduction) PMID:22863753; ISO | involved in, IDA (negatively regulates canonical NF-kappaB signal transduction) PMID:22863753; IGI with Traf6 (negatively regulates canonical NF-kappaB signal transduction) PMID:22863753; IBA; IEA; 1 more
- Nlrc5 (NLR family, CARD domain containing 5): involved in, IDA PMID:20434986; IEA; ISO
- Nlrp12 (NLR family, pyrin domain containing 12): involved in, IBA; IEA; ISO
- Nlrp6 (NLR family, pyrin domain containing 6): acts upstream of or within, IMP PMID:22763455 | involved in, IMP PMID:22763455
- Nlrx1 (NLR family member X1): acts upstream of or within, IMP PMID:21703540 | involved in, IBA
- Nod2 (nucleotide-binding oligomerization domain containing 2): acts upstream of or within, IMP (occurs in macrophage) PMID:15220916; ISO
- Nr1d1 (nuclear receptor subfamily 1, group D, member 1): involved in, IMP PMID:30792350
- Nr1h4 (nuclear receptor subfamily 1, group H, member 4): involved in, IMP PMID:18972444; IEA; ISO
- Olfm4 (olfactomedin 4): acts upstream of or within, IDA PMID:20534456
- Optn (optineurin): acts upstream of or within, IMP PMID:17702576
- Otud7b (OTU domain containing 7B): involved in, IMP PMID:23334419; IBA; IEA; ISO
- Pias4 (protein inhibitor of activated STAT 4): involved in, IDA PMID:16816390
- Prdx2 (peroxiredoxin 2): acts upstream of or within, IMP PMID:17325201
- Prmt2ip (PRMT2 interacting protein): involved in, ISS; IBA; IEA; ISO
- Rbx1 (ring-box 1): acts upstream of or within, ISO | involved in, IEA; ISO
- Sbno1 (strawberry notch 1): involved in, IDA PMID:39343943
- Sirpa (signal-regulatory protein alpha): involved in, IMP (occurs in macrophage; part of cellular response to lipopolysaccharide) PMID:17954568
- Siva1 (SIVA1, apoptosis-inducing factor): involved in, IBA; ISO
- Slc39a8 (solute carrier family 39 (metal ion transporter), member 8): acts upstream of negative effect, ISO
- Snip1 (Smad nuclear interacting protein 1): involved in, IDA PMID:11567019
- Stat3 (signal transducer and activator of transcription 3): involved in, IDA PMID:20706987
- Tank (TRAF family member-associated Nf-kappa B activator): involved in, IEA; ISS; ISO
- Tax1bp1 (Tax1 (human T cell leukemia virus type I) binding protein 1): involved in, IMP (part of negative regulation of tumor necrosis factor-mediated signaling pathway; part of negative regulation of interleukin-1-mediated signaling pathway) PMID:18239685
- Tmsb4x (thymosin, beta 4, X chromosome): acts upstream of or within positive effect, ISO
- Tnfaip3 (tumor necrosis factor, alpha-induced protein 3): involved in, IMP PMID:18342009; IMP PMID:21088135; ISS; IBA; 2 more
- Tnip1 (TNFAIP3 interacting protein 1): involved in, IDA PMID:18212736; ISS; IBA; IEA; 1 more
- Tnip2 (TNFAIP3 interacting protein 2): acts upstream of or within, IDA PMID:11390377
- Traip (TRAF-interacting protein): acts upstream of or within, IDA PMID:9109628
- Trem2 (triggering receptor expressed on myeloid cells 2): involved in, IMP (part of cellular response to lipopolysaccharide; occurs in microglial cell) PMID:29663649
- Trim40 (tripartite motif-containing 40): involved in, ISO; IEA
- Trim59 (tripartite motif-containing 59): acts upstream of or within, IDA PMID:22588174; ISO | involved in, IBA; IEA
- Tut4 (terminal uridylyl transferase 4): acts upstream of or within, IDA PMID:16643855
- Usp20 (ubiquitin specific peptidase 20): acts upstream of or within, ISO | involved in, IEA; ISO
- Zc3h12a (zinc finger CCCH type containing 12A): involved in, IDA PMID:21616078; IEA; ISO; ISS PMID:18178554

Genes annotated directly: involved in, ISS; ISO (5):
- Per1 (period circadian clock 1)
- Ppm1b (protein phosphatase 1B, magnesium dependent, beta isoform)
- Prmt2 (protein arginine N-methyltransferase 2)
- Tle1 (transducin-like enhancer of split 1)
- Trim39 (tripartite motif-containing 39)

Genes annotated directly: involved in, ISO (12):
Tgfbr3, Irgm2, Dnaja3, Igtp, Tspan6, Irak1, Irgm1, Tmc8, Cd200, Stat1, Rhoa, Tnip3

Genes annotated directly: involved in, ISS; IEA; ISO (9):
Adipoq Cactin Dab2ip Esr1 Faf1 Ppm1a Rora Sirt1 Usp10

Genes annotated directly: acts upstream of or within, ISO (12):
Cul1 Fbxw11 Huwe1 Ikbkb Ikbkg Map3k7 Nagk Ripk2 Rnf31 Tab2 Tab3 Traf6

Genes annotated directly: involved in, IEA; ISO (16):
Anxa4, Arrb1, Casp8, Ccdc22, Fbxo7, Irak3, Klf4, Parp10, Ppp2cb, Pycard, Rhoh, Riok3, Ripk1, Spi1, Trim28, Zmynd11
